dendrite development
Homo sapiens, Gene Ontology annotations

The process whose specific outcome is the progression of the dendrite over time, from its formation to the mature structure.

Identifier: GO:0016358
Parent terms: is a neuron projection development; is a anatomical structure development
Child terms with annotated genes: dendrite regeneration (1); dendrite morphogenesis (42); dendritic spine development (22); basal dendrite development (3)
Aspect: biological process
Evidence codes: IBA biological aspect of ancestor; IDA direct assay; IEA electronic annotation; IMP mutant phenotype; ISS sequence or structural similarity; TAS traceable author statement

Genes annotated directly (7):
- FLRT1 (fibronectin leucine rich transmembrane protein 1): involved in, ISS; IEA
- LST1 (leukocyte specific transcript 1): involved in, IDA PMID:11478849; IBA
- MAP2 (microtubule associated protein 2): involved in, TAS PMID:26609151
- GHRL (ghrelin and obestatin prepropeptide): acts upstream of or within, IDA PMID:16491079
- ACTL6B (actin like 6B): involved in, IMP PMID:31031012
- TRAPPC4 (trafficking protein particle complex subunit 4): involved in, IEA; ISS PMID:11018053
- BMP7 (bone morphogenetic protein 7): involved in, TAS (occurs in CL:0000111) PMID:11580864

Genes annotated directly: involved in, ISS (6):
- HDAC2 (histone deacetylase 2)
- TULP1 (TUB like protein 1)
- BBS4 (Bardet-Biedl syndrome 4)
- PAK3 (p21 (RAC1) activated kinase 3)
- STRN (striatin)
- APP (amyloid beta precursor protein)

Genes annotated directly: involved in, IEA (4):
PRICKLE1, GPR37, MPDZ, CD3E

Genes annotated directly: involved in, IBA (6):
- KLHL1 (kelch like family member 1)
- MCF2 (MCF.2 cell line derived transforming sequence)
- SCARF1 (scavenger receptor class F member 1)
- MAP1S (microtubule associated protein 1S)
- MAP1B (microtubule associated protein 1B)
- MAP1A (microtubule associated protein 1A)

Further genes annotated to more specific terms (45):
ABITRAM, ARC, ARF4, BLOC1S6, BTBD3, CAMK2A, CDC42, CELSR2, CHRNA7, CTNNA2, CTNND2, DIP2A, DLG4, DOCK10, DVL1, EPHB1, EPHB2, EPHB3, FARP1, IGF2BP1, IQSEC1, KLF7, LRP4, MAP6, MAPK8IP2,
MEF2A, MINK1, NRP1, PHACTR1, PTEN, PTN, SDC2, SEMA3A, SHANK1, SHANK3, SLC12A5, SRGAP2, SULT4A1, TAOK2, TMEM106B, TRAK1, TRAK2, WASL, WNT7A, ZNF365
